Organism: Homo sapiens
Source: miEAA, miRWalk GO mature

microRNAs (70):
hsa-let-7a-5p, hsa-let-7b-5p, hsa-let-7c-5p, hsa-miR-1-3p, hsa-miR-101-3p, hsa-miR-103a-3p, hsa-miR-106a-5p, hsa-miR-106b-5p, hsa-miR-107, hsa-miR-10a-5p, hsa-miR-10b-5p, hsa-miR-1180-3p, hsa-miR-1229-3p, hsa-miR-124-3p, hsa-miR-125b-5p, hsa-miR-128-3p, hsa-miR-129-5p, hsa-miR-130a-3p, hsa-miR-130b-3p, hsa-miR-130b-5p, hsa-miR-132-3p, hsa-miR-140-3p, hsa-miR-141-3p, hsa-miR-144-3p, hsa-miR-148a-3p,
hsa-miR-155-5p, hsa-miR-15a-5p, hsa-miR-16-5p, hsa-miR-17-5p, hsa-miR-181a-5p, hsa-miR-181c-5p, hsa-miR-183-5p, hsa-miR-186-5p, hsa-miR-192-5p, hsa-miR-194-5p, hsa-miR-196a-5p, hsa-miR-197-3p, hsa-miR-19b-3p, hsa-miR-200c-3p, hsa-miR-20a-5p, hsa-miR-21-5p, hsa-miR-215-5p, hsa-miR-218-5p, hsa-miR-222-3p, hsa-miR-23b-3p, hsa-miR-24-3p, hsa-miR-25-3p, hsa-miR-26b-5p, hsa-miR-27b-3p, hsa-miR-302a-3p,
hsa-miR-302d-3p, hsa-miR-30a-5p, hsa-miR-320a-3p, hsa-miR-320c, hsa-miR-324-5p, hsa-miR-326, hsa-miR-331-3p, hsa-miR-335-5p, hsa-miR-338-3p, hsa-miR-34a-5p, hsa-miR-34b-3p, hsa-miR-34c-5p, hsa-miR-375-3p, hsa-miR-449a, hsa-miR-484, hsa-miR-590-3p, hsa-miR-744-5p, hsa-miR-769-3p, hsa-miR-92a-3p, hsa-miR-93-5p

microRNA set: GO0007368 determination of left right symmetry
